Organism: Homo sapiens
Source: GeneSigDB
Tissue: Bone
Study organism: Human
Platform: affy_HG-U95Av2
Source paper: PMID 15467746, Table21

Genes (23):
- ERCC2 (ERCC excision repair 2, TFIIH core complex helicase subunit)
- MYO1C (myosin IC)
- ARC (activity regulated cytoskeleton associated protein)
- CASP10 (caspase 10)
- NTRK2 (neurotrophic receptor tyrosine kinase 2)
- TGFB1 (transforming growth factor beta 1)
- PAX8 (paired box 8)
- XRCC2 (X-ray repair cross complementing 2)
- IGHMBP2 (immunoglobulin mu DNA binding protein 2)
- GRIN2A (glutamate ionotropic receptor NMDA type subunit 2A)
- NEUROD2 (neuronal differentiation 2)
- LLGL1 (LLGL scribble cell polarity complex component 1)
- TP63 (tumor protein p63)
- NEURL1 (neuralized E3 ubiquitin protein ligase 1)
- TNFRSF25 (TNF receptor superfamily member 25)
- SIM2 (SIM bHLH transcription factor 2)
- BMP10 (bone morphogenetic protein 10)
- FHIT (fragile histidine triad diadenosine triphosphatase)
- ING2 (inhibitor of growth family member 2)
- COL6A1 (collagen type VI alpha 1 chain)
- ESR2 (estrogen receptor 2)
- NF1 (neurofibromin 1)
- PAX6 (paired box 6)

Signature: Bone_Ohali04_23genes
Table 2. Selected down-regulated genes in the microarray-based poor prognosis signature ES patients
